Organism: Homo sapiens
Source: ChEA3 tissue library, other lower GI
Content: genes co-expressed with the factor in samples of this tissue

Co-expressed genes (300):
MOAP1 PHF8 SEC23B ATG16L1 PAPSS1 ACSL5 CNDP2 LRRC59 MCCC2 SLC6A6 DLG5 HGD SCNN1A PPM1H WDR82 RAB15 SGK1 CD9 EZH1 MKRN1 B4GALT4 SHROOM3 PAN2 ACP3 ATP2A2
TAP2 IFNGR1 HMGCR NIBAN2 MYL12A CWH43 PIGG ELP3 ENPP3 ELAPOR1 SLC39A14 MYO5C SEC14L1 SH3YL1 ENTPD3 NBEAL2 HOMER2 FAM110C LRRC1 TFCP2L1 SERINC5 SLC25A29 KHNYN JOSD1 DAPK1
ATP11A SERPINA5 APOL4 RPN2 ESRP1 RHOU GORASP1 ERRFI1 CDC42SE1 PDIA6 COPG1 ST6GALNAC1 OXCT1 ATXN1L CUL4A GABRP ZDHHC5 DOCK5 LDHA SGPP2 IQGAP1 HLA-DMB NUS1P2 PRKX TMBIM6
PDIA3 ADCY7 TM4SF1 CTNND1 SPATA13 GRHL2 CDK5RAP3 CLCN3 MFSD6 AFDN CTNNA1 OXSR1 MTUS1 TMEM154 PTPN3 CPT1A NEBL MARCKSL1P1 MTR CEMIP2 GCNT3 MTARC1 CELF1 SEL1L3 PATJ
AK4 HERPUD1 OSBP B3GNT2 KANK1 JAK1 CTC-435M10.3 TRAK1 TXNIP LRIG1 MBTPS1 MPZL2 IVNS1ABP TMEM101 ATP2C1 RALGAPA2 SERPINB9 SLAIN1 IKBKB SLC34A2 MMP26 PKP2 GOLGA8A ADIPOR2 PHKB
UBE2H UVSSA AC006116.14 LGR4 RSRP1 SEC24C SGPL1 PTGS1 JPT2 ZNF589 TXNDC5 CYTH1 PDZD2 ETS2 URB1 LAMB1 GOLPH3 KSR1 SNX1 ABCA12 DENND2D SAT1 FRYL USP53 CEACAM1
RBL2 MGST1 FAM120A SMAD9 TRAPPC10 ADPGK SNX30 RREB1 ERLIN1 NUP153 A2M SORD TPM3 SUN1 BTAF1 ACIN1 F11R HECTD4 OSER1 ZNF740 CAP1 MFHAS1 PIP4K2C IL20RA ZC3HAV1
WASH5P CTTN DUOX1 CNOT11 INTS3 RXFP1 SLC11A2 AMD1 ENTPD4 KIF13B PLEKHH1 TMEM165 CYFIP1 CALR CDC42SE2 TMEM131 LIPG DDI2 NUP98 INTS10 TRPC4AP AGO4 MAP2K6 SIDT1 GOLGA5
ANXA2 ZNF862 SLC16A1 ERGIC1 BCKDHB RANBP17 MANF DDX42 HNRNPF PPM1B CYP26A1 GAPDHP49 UNC13B GALNT10 HNRNPUL2-BSCL2 XDH ABCG1 DUSP4 IDH1 RP11-507K12.1 PSEN1 ZNF185 GSAP ILDR1 NSUN2
USP9X DCAF8 CRISP3 ISY1-RAB43 TLR3 UAP1 KIAA1671 ANXA7 PRPF3 NT5C2 AHSA2P SORT1 PYGL EHF MCL1 ARG2 SRPRA MRPL3 MERTK PCCA MAPK14 SQOR ITPR3 GSR HARS2
UPK1B WTAP PARP4 RP11-735A19.3 PLXNB1 CAPN2 TCIM GARIN1A SLC39A7 CDCP1 SUGP2 NPIPA1 TPT1 DEPTOR PTK2 AP1G1 COPB2 GK5 WDR91 MATCAP1 ESRP2 YWHAH FREM2 KCNC3 EEF1A1
SLC22A5 CES4A DLGAP1 CNST SRRM2 IARS2 KIAA0232 VMP1 CAPZA2 FAM107B TSPAN13 ZNF783 HMGXB3 GTF2IP4 CDC16 VTCN1 OR1H1P TPD52L1 CIPC NRBF2P1 TESMIN CELSR1 RNF149 HERC2P2 DNAH1

Transcription factor: XBP1 (X-box binding protein 1)
